Organism: Homo sapiens
Source: Enrichr library BioPlex 2017
Set type: proteins that physically interact with the named protein or belong to its complex
Resource: http://bioplex.hms.harvard.edu/

Genes (20):
- ARIH1 (ariadne RBR E3 ubiquitin protein ligase 1)
- AHCYL2 (adenosylhomocysteinase like 2)
- PPP2R2D (protein phosphatase 2 regulatory subunit Bdelta)
- CREB5 (cAMP responsive element binding protein 5)
- COP1 (COP1 E3 ubiquitin ligase)
- JUNB (JunB proto-oncogene, AP-1 transcription factor subunit)
- CLEC3A (C-type lectin domain family 3 member A)
- FOSL2 (FOS like 2, AP-1 transcription factor subunit)
- DEUP1 (deuterosome assembly protein 1)
- NCKIPSD (NCK interacting protein with SH3 domain)
- ARHGAP22 (Rho GTPase activating protein 22)
- MLLT6 (MLLT6, PHD finger containing)
- RALBP1 (ralA binding protein 1)
- TPM3 (tropomyosin 3)
- BATF3 (basic leucine zipper ATF-like transcription factor 3)
- EXOC1 (exocyst complex component 1)
- CCDC97 (coiled-coil domain containing 97)
- ATF2 (activating transcription factor 2)
- FOS (Fos proto-oncogene, AP-1 transcription factor subunit)
- CCNDBP1 (cyclin D1 binding protein 1)

Set: JUN
